# negative regulation of cation transmembrane transport

Organism: Rattus norvegicus
Source: Gene Ontology annotations
Aspect: biological process
Evidence codes: ISO sequence orthology

Any process that stops, prevents or reduces the frequency, rate or extent of cation transmembrane transport.

Genes annotated directly (1):
- Mmp9 (matrix metallopeptidase 9): involved in, ISO

Further genes annotated to more specific terms (78):
- Mir192 (microRNA 192)
- Ubr3 (ubiquitin protein ligase E3 component n-recognin 3)
- Ank3 (ankyrin 3)
- Agrn (agrin)
- Nedd4l (NEDD4 like E3 ubiquitin protein ligase)
- Fmr1 (fragile X messenger ribonucleoprotein 1)
- Calm2 (calmodulin 2)
- Calca (calcitonin-related polypeptide alpha)
- Mir103a2 (microRNA 103a-2)
- Mir103a1 (microRNA 103a-1)
- Mcub (mitochondrial calcium uniporter dominant negative subunit beta)
- Pik3c2a (phosphatidylinositol-4-phosphate 3-kinase, catalytic subunit type 2 alpha)
- Calm1 (calmodulin 1)
- Pcsk9 (proprotein convertase subtilisin/kexin type 9)
- Cbarp (CACN subunit beta associated regulatory protein)
- Trdn (triadin)
- Cav3 (caveolin 3)
- Fgf12 (fibroblast growth factor 12)
- Mir24-2 (microRNA 24-2)
- Sestd1 (SEC14 and spectrin domain containing 1)
- Kcne3 (potassium voltage-gated channel subfamily E regulatory subunit 3)
- Drd3 (dopamine receptor D3)
- Prkce (protein kinase C, epsilon)
- Atp7a (ATPase copper transporting alpha)
- Ptger3 (prostaglandin E receptor 3)
- Kel (Kell metallo-endopeptidase (Kell blood group))
- Tgfb1 (transforming growth factor, beta 1)
- Ucp2 (uncoupling protein 2)
- Bin1 (bridging integrator 1)
- Fbxo11 (F-box protein 11)
- Ntsr1 (neurotensin receptor 1)
- Mir200c (microRNA 200c)
- Vdac1 (voltage-dependent anion channel 1)
- Mir29b2 (microRNA 29b-2)
- Mir208b (microRNA 208b)
- Fcrl5 (Fc receptor-like 5)
- Akt1 (AKT serine/threonine kinase 1)
- Gsto1 (glutathione S-transferase omega 1)
- Zfas1 (ZNFX1 antisense RNA 1)
- Rem1 (RRAD and GEM like GTPase 1)
- Mir448 (microRNA 448)
- Atp1a2 (ATPase Na+/K+ transporting subunit alpha 2)
- Nedd4 (NEDD4 E3 ubiquitin protein ligase)
- Sln (sarcolipin)
- Tmbim6 (transmembrane BAX inhibitor motif containing 6)
- Ubqln1 (ubiquilin 1)
- Mir208a (microRNA 208a)
- Rgs4 (regulator of G-protein signaling 4)
- Osr1 (odd-skipped related transcription factor 1)
- Epo (erythropoietin)
- Mir29b-3 (microRNA mir-29b-3)
- Wwp2 (WW domain containing E3 ubiquitin protein ligase 2)
- Mir26a1 (microRNA 26a-1)
- Mir499a (microRNA 499a)
- Bcl2 (BCL2, apoptosis regulator)
- Slc30a1 (solute carrier family 30 member 1)
- Ahr (aryl hydrocarbon receptor)
- Kcnh2 (potassium voltage-gated channel subfamily H member 2)
- Stk39 (serine threonine kinase 39)
- Kcne2 (potassium voltage-gated channel subfamily E regulatory subunit 2)
- Mir1a-1 (microRNA 1a-1)
- Commd1 (copper metabolism domain containing 1)
- Tgfb2 (transforming growth factor, beta 2)
- Kcne1 (potassium voltage-gated channel subfamily E regulatory subunit 1)
- Camk2d (calcium/calmodulin-dependent protein kinase II delta)
- Kcne5 (potassium voltage-gated channel subfamily E regulatory subunit 5)
- Mir212 (microRNA 212)
- Nos1 (nitric oxide synthase 1)
- Mir30d (microRNA 30d)
- Mir24-1 (microRNA 24-1)
- Calm3 (calmodulin 3)
- Fkbp1b (FKBP prolyl isomerase 1B)
- Pln (phospholamban)
- Hamp (hepcidin antimicrobial peptide)
- Ywhae (tyrosine 3-monooxygenase/tryptophan 5-monooxygenase activation protein, epsilon)
- Iscu (iron-sulfur cluster assembly enzyme)
- Mir29b1 (microRNA 29b-1)
- Cav1 (caveolin 1)

Identifier: GO:1904063
Synonyms: down regulation of cation transmembrane transport; down-regulation of cation transmembrane transport; downregulation of cation transmembrane transport
Parent terms: is a negative regulation of monoatomic ion transmembrane transport; is a regulation of monoatomic cation transmembrane transport
Regulates: negatively regulates monoatomic cation transmembrane transport
Child terms with annotated genes: negative regulation of iron ion transmembrane transport (4); negative regulation of zinc ion transmembrane transport (2); negative regulation of potassium ion transmembrane transport (23); negative regulation of sodium ion transmembrane transport (13); negative regulation of calcium ion transmembrane transport (40)
